# telomere capping

Organism: Bos taurus
Source: Gene Ontology annotations
Aspect: biological process
Evidence codes: IEA electronic annotation

A process in which telomeres are protected from degradation and fusion, thereby ensuring chromosome stability by protecting the ends from both degradation and from being recognized as damaged DNA. May be mediated by specific single- or double-stranded telomeric DNA binding proteins.

Genes annotated directly: involved in, IEA (6):
TERF2IP, ACD, STN1, POT1, TINF2, DCLRE1B

Further genes annotated to more specific terms (3):
- NBN (nibrin)
- RAD50 (RAD50 double strand break repair protein)
- TERF2 (telomeric repeat binding factor 2)

Identifier: GO:0016233
Synonyms: telomere end protection
Parent terms: is a telomere maintenance
Child terms with annotated genes: protection from non-homologous end joining at telomere (4); telomeric 3' overhang formation (3)
